ZBTB14 (zinc finger and BTB domain containing 14)
Homo sapiens, ChEA3 tissue library, osteoblast

Content: genes co-expressed with the factor in samples of this tissue

Co-expressed genes (300):
ZNF518A, CASD1, MAP3K2, BAG5, KLHL9, STAG1, ZNF354C, SMARCAD1, XPOT, CMTR2, ZNF623, DNAJC27, CAMSAP2, NR2C2, JAK2, BICRAL, BRD10, MAPK1, ZMYND11, ARHGAP21, RAPGEF2, SOS2, ESYT2, AHNAK, GPCPD1,
TRAPPC11, INO80, RNF139, GTF2A1, WDR35, PTAR1, KIFAP3, ANKRD50, FBXL3, ZNF441, ZNF615, FER, SP1, LATS1, MTDH, PPM1A, CDC42BPA, CXXC5, ZC2HC1A, SPIN1, TNKS, MYO9A, PDS5A, ASTE1, SMAD4,
ZNF25, BMPR2, HCFC2, ZNF12, PTPRG, SOCS6, ZNF624, TNKS2, ZXDB, EPC2, TM9SF2, ZCCHC14, ASB7, ARHGAP32, PRDM10, AKAP11, IARS1, GABPA, ZNF148, TRPA1, ZBTB41, HECTD1, MKLN1, TDRD3, TMX3,
LPGAT1, CGGBP1, KLHDC10, PDIK1L, POGK, TBC1D5, ZYG11B, TMX4, SNRK, ZBTB10, KIAA0232, TMED10, ELK4, SLC66A3, UBE3A, RBM12B, GSK3B, TRAPPC8, ZNF214, CFAP97, DICER1, ZFP69, UFL1, MAN1A2, USP24,
ZFYVE9, NCOA2, MED13, SLK, KDM7A, STAM2, ZNF507, ZNF322, IFT70B, ZNF678, PBRM1, NR3C1, ZNF41, UBTD2, UBE4A, STK17A, ZNF236, KAT6A, KIF27, NHLRC2, VPS36, KIDINS220, RP11-113D6.10, ICE1, EXOC8,
FPGT, PHF20L1, COP1, ARHGAP35, ZFP62, MSL2, ZFP30, SETX, MORC3, PDZD8, RAB11FIP2, CLCN3, ZBTB1, RALGAPA1, ZNF398, ELMOD2, ALG10B, BTBD7, PLEKHM3, INO80D, ZBTB34, SPOPL, TMEM43, NUFIP2, PRSS23,
MACO1, KMT2C, LURAP1L, GNB4, EPRS1, ARID2, NIPBL, KBTBD7, MON2, CAMK2D, ARHGEF12, STRN, MMGT1, SMG1, BMI1, RP11-30L15.4, PIKFYVE, CLOCK, ARFIP1, RPS6KA3, ZFP37, ZBTB11, TMEM260, ANKRD18EP, PABIR1,
SIKE1, SLC35A5, RAP2A, FAT4, SMIM14, CLCN4, SMAD5, TMCC1, CRYBG3, PUM2, ROCK2, NAPEPLD, FRS2, USP34, MDFIC, TAOK1, DPY19L3, IBTK, ASH1L, MAP9, SGMS1, ATRN, SPTLC1, ETAA1, EXOC5,
TEAD1, LEMD3, DPP8, DGKI, SPAG9, PXK, HYCC1, CEP290, ZNF112, KLF3, FHIP2A, IMPACT, KDM1B, PAFAH1B1, TMEM168, AGAP1, HOOK3, LNX1, BRAF, CUL5, CCNT2, NR1D2, ANKRD12, SENP6, DDI2,
ZNF510, GLG1, FBN1, SEL1L, ZBTB37, RALGAPB, ZMYM4, RABGEF1, ZNF800, GAREM1, C6orf89, SGMS2, ZNF565, TRIM13, ZNF136, TOR1AIP1, ZNF81, N4BP2, KLHL42, PIK3CA, KIF1B, DNAH10OS, USP38, ZNF621, CLIP1,
ZNF879, NSD3, RBAK, ATG2B, ULK2, EFR3A, DMXL1, SECISBP2, TCEA1, PCNX1, ZNF551, RHBDD1, LINS1, HGSNAT, ZNF17, SLC25A36, LTN1, IQGAP1, LRRC37A16P, ZNF770, MAGI3, RELCH, ZKSCAN2, CREB1, XPO4,
PRDM4, ZC3H11A, ANKIB1, HEATR1, AHR, PRKD3, SMCHD1, AZIN1, RAB30, TNPO3, KRAS, BBS12, EPS15, ZNF181, ZFYVE16, DCAF17, HECTD2, SPG11, TET2, BCAT1, SOS1, ZDHHC21, ATAD2B, COG3, ZNF140
